GO0043507 positive regulation of jun kinase activity
Mus musculus, miEAA, miRWalk GO mature

microRNAs (27):
mmu-miR-215-5p, mmu-miR-200c-3p, mmu-let-7b-5p, mmu-miR-181a-5p, mmu-miR-200b-3p, mmu-miR-223-3p, mmu-miR-340-5p, mmu-miR-122-5p, mmu-miR-184-3p, mmu-miR-7b-5p, mmu-miR-19b-3p, mmu-miR-141-3p, mmu-miR-124-3p, mmu-miR-136-5p, mmu-miR-17-5p, mmu-miR-34b-5p, mmu-miR-192-5p, mmu-miR-200a-3p, mmu-miR-301b-3p, mmu-miR-149-5p, mmu-miR-324-3p, mmu-miR-429-3p, mmu-miR-30e-5p, mmu-miR-31-5p, mmu-miR-425-5p,
mmu-miR-146a-5p, mmu-miR-26a-5p
